Organism: Homo sapiens
Source: ChEA3 tissue library, pancreas
Content: genes co-expressed with the factor in samples of this tissue

Co-expressed genes (300):
ZNF488 S100A4 NQO1 CDCA3 CCNE2 CENPK CDC45 ANXA1 RP11-3K16.1 PTTG1 DSN1 RAD51 TROAP UBE2C BTN2A3P SGO1 E2F8 RP11-302F12.2 RDM1 CKS1B GTSE1 EN2 RAD51AP1 S100A10 S100A5
CDC6 KIF20A TK1 SHCBP1 GNL3LP1 AURKA NUSAP1 C5orf34 CKAP2L BID DTL CDCA2 UBE2T EME1 RP11-381E24.1 CDK1 EZH2 DHFR MTFR2 NDC80 ESCO2 NEK2 STX8P1 KIF18A BORA
AC005522.6 CCNF SLCO1B3 NCAPH DHFRP1 E2F7 RUVBL2 UHRF1 DKK1 RNASEH2A DIAPH3 CENPN CKAP2 AC083899.3 POP1 FBXO5 C1orf226 LRR1 DSCC1 PBK CCNB2 MCM10 HOXB7 ZWINT SIX4
ATP1B3 JPT1 CDCA4 ACOT7 CDKN3 TRAIP SMC4 KAZALD1 SPC24 DNAAF5 KNSTRN PSMC1P4 E2F1 CENPW ESPL1 BCL2L12 ADORA2B EXO1 PHF19 GEN1 KIF23 LBX2 TMEM171 SLC66A1LP TEDC2
NCAPG CCNB1 DDX27 MAD2L1 MGME1 SPDL1 PKMYT1 CCNE1 S100A11P2 RPL35AP35 PIMREG RP11-665C16.9 HJURP YDJC TSACC MCIDAS SAPCD2 RP11-339A7.1 KIF18B RAD54L ALG8 TUBG1 PCNA CCNA2 ULBP2
RFC4 SIX1 GINS1 SRRM1P2 TXNP4 PSMC3IP AURKB MRPL35P1 CFAP57 AUNIP HOXA2 ZIC2 RAD54B KIF22 DEPDC1 MTHFD1 FANCI TRIP13 KPNA2 CENPM POLQ ARMC7 CDCA7L TCOF1 PPIA
CHAF1A THOC3 RP11-281J9.1 DONSON L3HYPDH LIN9 MCM6 RGS5 KIF14 PLBD1 DBF4 CDC25C CENPA MELK KIF4A CENPO DTYMK NME1 LIG1 NUDT1 RPP40 NOP16 IRX5 ATP5MC1P4 TICRR
RUVBL1 NSDHL SMC2 PCLAF DLGAP5 ANXA2P3 BRCA2 PSMD7P1 TCF19 BIRC5 HSPE1P5 RPL21P17 PSME2P2 PPIAP28 CKS2 NUF2 CCNO ACOT9 CDT1 FAM111B S100A3 OR5T2 ACER3 PARPBP RPS23P2
MND1 MCM4 HROB UCK2 NUP85 PLK4 TLCD1 RPL7P20 OSR2 C19orf48P AIMP2 RP11-170N16.2 GNRH1 MYBL2 ERFE PCOLCE2 NPM1P9 MRPL15 AKR1B1P1 CDCA8 CDCA7 NRM RPL37P1 AC007679.1 LMNB2
WDHD1 LBR RPL30P4 CENPL OIP5 TXNP1 KIF2C HSPE1P4 SNRPGP10 RP11-509M23.1 RP11-438P9.2 RFC3 RP11-466J24.1 MYL12AP1 RP11-615I16.1 RP1-228P16.1 RP11-269M20.1 MTBP ASPM CLSPN PPIAL4F CH17-264B6.4 TUBA5P LHX1 NMU
S100A11 RMI2 RPL34P31 METTL8P1 TYMS ZNF887P ANXA2P2 NCAPG2 PRR11 MCM3 GCSHP5 ACTL6A CIP2A TOP2A IFITM1 H4C12 TACC3 SASS6 SACK1D RACGAP1 AHCY FEN1 MRPS36P1 RFC2 PRC1
CENPI PLK1 PPIAP6 TIMCC ATAD3A RPL23AP43 KIFC1 RUMY1 CSTF2 RFXANK ZWILCH ATAD2 C18orf54 EIF6 STRA13 AC073465.3 ZIC5 ATIC LGALS1 RP11-248E9.7 FAM86EP AC013262.1 KIF11 PHB1 PDZD11

Transcription factor: MSX2 (msh homeobox 2)
